Gene set: globe disease
Species: Homo sapiens
Database: Harmonizome dataset DISEASES Experimental Gene-Disease Association Evidence Scores
Set type: disease
Association: gene-disease associations by integrating evidence from experimental studies
Measurement: genetic association by data aggregation from genome-wide association and other genetic association studies

Genes (228):
CFH, HTRA1, SKIC2, TGFBR3, LOXL1, CDH8, DHX15, SAMD5, CFB, KNG1, APOC1, LRRK1, TCF4, CADM2, KLF5, DAB2, MIPEP, ASPA, DIPK2A, ANXA6, ATOH7, ZNF285, KIAA0825, MTAP, NAV3,
CDKN2B, FOXO1, BICC1, TPT1, COL8A1, MTOR, FAM241A, TNFRSF10A, IBTK, LAMA2, CARD10, ZNF536, RDH5, PLEKHA7, LPAR1, COL5A1, FNDC3B, LINC02692, SIX1, CYP26A1, NOTCH4, SLC16A8, IER3, DENND1A, CAV1,
COL8A2, LIPC, TJP1, TGFBR1, PTPRN2, HS6ST3, CHRNG, ADAMTS6, SHISA6, MCUB, SCML4, CHRND, RAD51B, MYO1D, GLT8D2, NELFE, TMEM248, ADCY2, ZMAT4, CFI, SMAD3, ARID5B, ZFPM2, COL11A1, COL4A3,
PLPPR5, ZNF692, MAP3K19, TNXB, PDGFRA, ATF6B, CHSY1, RASGRF1, ARHGAP22, FABP5, SRBD1, VKORC1L1, KCNQ5, PTPRR, ADAMTS9, HABP2, GRIA4, TJP2, CETP, RNF135, PLXDC2, VEGFA, GK2, KCNMB2, DCLK1,
FRK, GAS7, CHEK2, C14orf39, C3, NT5DC1, PCCA, REST, B3GLCT, CACNA1D, COL10A1, TMCO1, FLI1, BMP2, BCAS3, SFRP4, RORB, NR3C2, PML, RERE, ZWINT, ZBTB18, PDE7A, OR5M3, SRPK2,
CNDP2, TACC2, TXNRD2, VAX2, PLA2G12A, SPTBN1, SOD2, MYSM1, ARID3A, MBP, CLSTN2, NCKAP5, FSTL5, BMP6, CA8, LPP, MCHR2, STOML1, SATB2, RBFOX1, PPP1R3B, CCNL1, VEPH1, PTPRD, RREB1,
UBXN4, BMP3, DNAH5, NECTIN2, NDST4, RESF1, GCOM1, TBC1D21, TOMM40, PTPRG, AMY1A, FOXF1, SMPDL3B, MBL2, SCPEP1, BHLHE40, TAC1, MAML2, RPTOR, CHAF1B, PTGES3, EYS, NUDCD1, UST, ERI1,
INSR, DNAH9, ROS1, FHIT, MSRA, AP1B1, SEMA4F, OSCP1, GATA4, ELOVL5, PARP8, TYR, LMO7, TNFSF4, MFAP3L, PPP3CA, MC4R, SLC8A3, CNTN5, KCNE3, SUCLG2, MIR29B2CHG, TIPARP, KLHDC7A, POU5F1B,
WIPF3, CHD4, MAGI1, NMRK2, POSTN, KCNK1, EIF2AK4, CAPN9, TNR, BCL11B, EIF3H, MPRIP, CREB5, WDR27, UCHL3, RUNX1, THSD7B, RAB30, CLIC5, ABCA1, CTNND2, SGCZ, ABCC4, BNC2, USP53,
GRAMD2B, GLI3, GABRG3
